Relations of Homo sapiens CA10 in curated interaction databases, through Pathway Commons

CA10 interacts with ABT1 (IntAct/BioGRID) [PMID 26186194, 28514442, 33961781]; ACTR10 (BioGRID) [PMID 26186194]; ADAM17 (BioGRID) [PMID 33961781]; ASS1 (IntAct/BioGRID) [PMID 26186194, 28514442, 33961781]; CALCOCO1 (IntAct/BioGRID) [PMID 26186194, 28514442, 33961781]; CDC42EP1 (BioGRID) [PMID 33961781]; CERCAM (BioGRID) [PMID 33961781]; CLSTN1 (BioGRID) [PMID 33961781]; COL6A2 (IntAct/BioGRID) [PMID 26186194, 28514442, 33961781]; DCTN3 (IntAct/BioGRID) [PMID 26186194, 28514442]; FXR1 (IntAct/BioGRID) [PMID 21653829]; G6PD (IntAct/BioGRID) [PMID 26186194, 28514442]; HKDC1 (BioGRID) [PMID 33961781]; IDUA (BioGRID) [PMID 33961781]; IMPACT (IntAct/BioGRID) [PMID 26186194, 28514442, 33961781]; INO80 (IntAct/BioGRID) [PMID 26186194, 28514442, 33961781]; ITGA7 (BioGRID) [PMID 33961781]; KANK1 (BioGRID) [PMID 33961781]; KCTD15 (IntAct/BioGRID) [PMID 26186194, 28514442, 33961781]; LRFN1 (BioGRID) [PMID 33961781]; LYRM7 (BioGRID) [PMID 26186194]; MOCS3 (BioGRID) [PMID 33961781]; MSI2 (BioGRID) [PMID 33961781]; MTERF4 (IntAct/BioGRID) [PMID 26186194, 28514442, 33961781]; MTHFD1 (IntAct/BioGRID) [PMID 26186194, 28514442].
CA10 interacts with NRBP1 (IntAct/BioGRID) [PMID 26186194, 28514442, 33961781]; NRBP2 (BioGRID) [PMID 33961781]; NSUN4 (IntAct/BioGRID) [PMID 26186194, 28514442, 33961781]; PARL (IntAct/BioGRID) [PMID 26186194, 28514442]; PHYHIP (IntAct/BioGRID) [PMID 26186194, 28514442, 33961781]; PIAS4 (IntAct/BioGRID) [PMID 26186194, 28514442, 33961781]; PPRC1 (IntAct/BioGRID) [PMID 26186194, 28514442, 33961781]; PSMG1 (IntAct/BioGRID) [PMID 26186194, 28514442, 33961781]; PSMG2 (IntAct/BioGRID) [PMID 26186194, 28514442, 33961781]; PSMG3 (IntAct/BioGRID) [PMID 26186194, 28514442, 33961781]; PSMG4 (IntAct/BioGRID) [PMID 26186194, 28514442, 33961781]; PTPRU (BioGRID) [PMID 33961781]; SHANK3 (IntAct/BioGRID) [PMID 21653829]; SPNS1 (BioGRID) [PMID 33961781]; TAF1 (BioGRID) [PMID 33961781]; TOR1AIP1 (IntAct/BioGRID) [PMID 26186194, 28514442, 33961781]; TSC22D1 (IntAct/BioGRID) [PMID 26186194, 28514442, 33961781]; TSC22D4 (BioGRID) [PMID 33961781]; UBE3A (BioGRID) [PMID 33961781]; WDHD1 (IntAct/BioGRID) [PMID 26186194, 28514442, 33961781].